rno05214 Glioma
Rattus norvegicus, miEAA, miRWalk Pathways mature

microRNAs (20):
- rno-miR-21-5p
- rno-miR-30e-5p
- rno-miR-206-3p
- rno-miR-384-5p
- rno-miR-16-5p
- rno-miR-208a-3p
- rno-miR-15a-5p
- rno-miR-133b-3p
- rno-miR-34a-5p
- rno-miR-30d-5p
- rno-miR-30c-5p
- rno-miR-132-3p
- rno-miR-494-3p
- rno-miR-322-5p
- rno-miR-320-3p
- rno-miR-290
- rno-miR-378a-3p
- rno-miR-30b-5p
- rno-miR-30a-5p
- rno-miR-1-3p
